Organism: Escherichia coli K-12
Source: Gene Ontology annotations
Aspect: molecular function
Evidence codes: IEA electronic annotation

Genes annotated directly (1):
- trmL: enables, IEA

Further genes annotated to more specific terms (11):
cmoM, mnmC, rlmN, rsmF, trmA, trmB, trmD, trmH, trmJ, trmO, yfiC

GO term: tRNA methyltransferase activity
Catalysis of the transfer of a methyl group from a donor to a nucleoside residue in a tRNA molecule. The methyl group can be transfered to the nucleobase or to the ribose group of the nucleoside.
Identifier: GO:0008175
Parent terms: is a RNA methyltransferase activity; is a catalytic activity, acting on a tRNA
Child terms with annotated genes: tRNA (uridine) methyltransferase activity (5); tRNA (guanine) methyltransferase activity (3); tRNA (adenine) methyltransferase activity (3); tRNA (cytidine) methyltransferase activity (3)
